autosomal recessive intellectual developmental disorder 47
Mus musculus, Alliance of Genome Resources disease annotations

An autosomal recessive intellectual developmental disorder that has material basis in homozygous mutation in the FMN2 gene on chromosome 1q43.

Identifier: DOID:0081211
Synonyms: INTELLECTUAL DISABILITY, AUTOSOMAL RECESSIVE 47; Mental Retardation, Autosomal Recessive 47; MRT47
Parent terms: is a autosomal recessive intellectual developmental disorder
Evidence codes: IEA electronic annotation

Associated genes (1):
- Fmn2 (formin 2): implicated via orthology, IEA based on FMN2 (Hsa)
